# positive regulation of lymphangiogenesis

Organism: Bos taurus
Source: Gene Ontology annotations
Aspect: biological process
Evidence codes: IEA electronic annotation

Any process that activates or increases the frequency, rate or extent of lymphangiogenesis.

Genes annotated directly (1):
- CCBE1 (collagen and calcium binding EGF domains 1): involved in, IEA

Identifier: GO:1901492
Synonyms: positive regulation of lymph vessel formation; up regulation of lymph vessel formation; up regulation of lymphangiogenesis; up-regulation of lymph vessel formation; up-regulation of lymphangiogenesis; upregulation of lymph vessel formation
Parent terms: is a positive regulation of developmental process; is a regulation of lymphangiogenesis
Regulates: positively regulates lymphangiogenesis
